Organism: Homo sapiens
Source: miEAA, NPInter mature

microRNAs (42):
hsa-miR-106a-3p hsa-miR-106b-3p hsa-miR-1184 hsa-miR-1253 hsa-miR-1267 hsa-miR-142-3p hsa-miR-16-1-3p hsa-miR-1912-3p hsa-miR-205-3p hsa-miR-205-5p hsa-miR-20b-3p hsa-miR-2113 hsa-miR-218-2-3p hsa-miR-223-3p hsa-miR-224-3p hsa-miR-296-3p hsa-miR-3122 hsa-miR-3125 hsa-miR-3199 hsa-miR-379-3p hsa-miR-4251 hsa-miR-489-3p hsa-miR-503-3p hsa-miR-511-5p hsa-miR-515-3p
hsa-miR-519d-3p hsa-miR-519e-3p hsa-miR-522-3p hsa-miR-526b-3p hsa-miR-532-3p hsa-miR-544a hsa-miR-545-3p hsa-miR-548k hsa-miR-548n hsa-miR-5590-3p hsa-miR-574-3p hsa-miR-587 hsa-miR-590-3p hsa-miR-628-3p hsa-miR-654-3p hsa-miR-888-3p hsa-miR-93-3p

microRNA set: MED13
